Organism: Homo sapiens
Source: Harmonizome dataset DISEASES Text-mining Gene-Disease Association Evidence Scores
Set type: disease
Association: gene-disease associations from automated text-mining of biomedical literature
Measurement: association by text-mining

Genes (81):
- ADA (adenosine deaminase)
- TBP (TATA-box binding protein)
- TADA1 (transcriptional adaptor 1)
- CCR7 (C-C motif chemokine receptor 7)
- CD4 (CD4 molecule)
- PTBP2 (polypyrimidine tract binding protein 2)
- ECI2 (enoyl-CoA delta isomerase 2)
- CXCL10 (C-X-C motif chemokine ligand 10)
- PPID (peptidylprolyl isomerase D)
- PTBP1 (polypyrimidine tract binding protein 1)
- CXCR3 (C-X-C motif chemokine receptor 3)
- IL2RA (interleukin 2 receptor subunit alpha)
- PRAMEF6 (PRAME family member 6)
- ZNF197 (zinc finger protein 197)
- TRAP1 (TNF receptor associated protein 1)
- FYB1 (FYN binding protein 1)
- ACTG2 (actin gamma 2, smooth muscle)
- IFNG (interferon gamma)
- HSF2 (heat shock transcription factor 2)
- IL2 (interleukin 2)
- CCL3 (C-C motif chemokine ligand 3)
- CCL5 (C-C motif chemokine ligand 5)
- FAM131C (family with sequence similarity 131 member C)
- KRT75 (keratin 75)
- CST6 (cystatin E/M)
- CD69 (CD69 molecule)
- TRAC (T cell receptor alpha constant)
- CXCL8 (C-X-C motif chemokine ligand 8)
- LYZ (lysozyme)
- GATM (glycine amidinotransferase)
- CXCL9 (C-X-C motif chemokine ligand 9)
- CXCL11 (C-X-C motif chemokine ligand 11)
- CD79A (CD79a molecule)
- LSP1 (lymphocyte specific protein 1)
- CD27 (CD27 molecule)
- TGFB1 (transforming growth factor beta 1)
- CLCN6 (Cl-/H+ antiporter 6)
- TLR2 (toll like receptor 2)
- TNF (tumor necrosis factor)
- IRF2 (interferon regulatory factor 2)
- TMSB10 (thymosin beta 10)
- CCR5 (C-C motif chemokine receptor 5)
- LAMP1 (lysosome associated membrane protein 1)
- CCL1 (C-C motif chemokine ligand 1)
- CCR1 (C-C motif chemokine receptor 1)
- IL18BP (interleukin 18 binding protein)
- IL1B (interleukin 1 beta)
- B3GAT1 (beta-1,3-glucuronyltransferase 1)
- CCL4 (C-C motif chemokine ligand 4)
- YME1L1 (YME1 like 1 ATPase)
- CCL17 (C-C motif chemokine ligand 17)
- IL16 (interleukin 16)
- CST4 (cystatin S)
- TBX21 (T-box transcription factor 21)
- CXCR2 (C-X-C motif chemokine receptor 2)
- B2M (beta-2-microglobulin)
- ENO2 (enolase 2)
- CRP (C-reactive protein)
- ICAM1 (intercellular adhesion molecule 1)
- CXCL12 (C-X-C motif chemokine ligand 12)
- TREM1 (triggering receptor expressed on myeloid cells 1)
- IL33 (interleukin 33)
- A2M (alpha-2-macroglobulin)
- COL18A1 (collagen type XVIII alpha 1 chain)
- ARL6IP5 (ARF like GTPase 6 interacting protein 5)
- PTGDR2 (prostaglandin D2 receptor 2)
- WEE1 (WEE1 G2 checkpoint kinase)
- CD19 (CD19 molecule)
- KRT19 (keratin 19)
- CCL22 (C-C motif chemokine ligand 22)
- CCL8 (C-C motif chemokine ligand 8)
- PEPD (peptidase D)
- LDHC (lactate dehydrogenase C)
- CANX (calnexin)
- CST7 (cystatin F)
- NCAM1 (neural cell adhesion molecule 1)
- MRC1 (mannose receptor C-type 1)
- CCR2 (C-C motif chemokine receptor 2)
- CEACAM6 (CEA cell adhesion molecule 6)
- POMC (proopiomelanocortin)
- FASLG (Fas ligand)

Gene set: pleural tuberculosis
An extrapulmonary tuberculosis that results_in lymphocyte-predominant exudative pleural effusion, located_in pleura. This results from an allergic response to tuberculoprotein causing the permeabiltity of the pleural vasculature to alter leading to a sub-pleural caseous focus rupture into the pleural sac. (Human Disease Ontology, DOID_106)
